Organism: Mus musculus
Source: miEAA, GO Annotations indirect mature

microRNAs (253):
mmu-let-7b-5p, mmu-let-7e-5p, mmu-miR-101a-3p, mmu-miR-103-3p, mmu-miR-105, mmu-miR-106a-5p, mmu-miR-10a-5p, mmu-miR-10b-5p, mmu-miR-1187, mmu-miR-1188-5p, mmu-miR-1192, mmu-miR-1195, mmu-miR-1198-5p, mmu-miR-1199-5p, mmu-miR-124-3p, mmu-miR-124-5p, mmu-miR-125b-5p, mmu-miR-1264-3p, mmu-miR-126a-5p, mmu-miR-129-1-3p, mmu-miR-129-2-3p, mmu-miR-129-5p, mmu-miR-1298-5p, mmu-miR-133a-3p, mmu-miR-135a-5p,
mmu-miR-136-5p, mmu-miR-139-5p, mmu-miR-142a-3p, mmu-miR-148a-3p, mmu-miR-148b-3p, mmu-miR-149-5p, mmu-miR-150-5p, mmu-miR-152-3p, mmu-miR-155-5p, mmu-miR-15a-5p, mmu-miR-15b-5p, mmu-miR-16-5p, mmu-miR-17-5p, mmu-miR-181a-5p, mmu-miR-181b-5p, mmu-miR-181c-5p, mmu-miR-181d-5p, mmu-miR-182-5p, mmu-miR-184-3p, mmu-miR-185-5p, mmu-miR-1894-5p, mmu-miR-1896, mmu-miR-1906, mmu-miR-1907, mmu-miR-190a-5p,
mmu-miR-1927, mmu-miR-1929-5p, mmu-miR-193b-3p, mmu-miR-1952, mmu-miR-195a-5p, mmu-miR-1960, mmu-miR-1964-5p, mmu-miR-1968-5p, mmu-miR-1971, mmu-miR-1981-5p, mmu-miR-199a-3p, mmu-miR-19a-3p, mmu-miR-19b-3p, mmu-miR-1a-3p, mmu-miR-200a-3p, mmu-miR-200b-3p, mmu-miR-203-3p, mmu-miR-203-5p, mmu-miR-204-5p, mmu-miR-206-3p, mmu-miR-208a-5p, mmu-miR-20a-5p, mmu-miR-210-3p, mmu-miR-211-5p, mmu-miR-212-5p,
mmu-miR-214-3p, mmu-miR-216b-5p, mmu-miR-22-5p, mmu-miR-221-3p, mmu-miR-222-3p, mmu-miR-223-3p, mmu-miR-24-3p, mmu-miR-26a-5p, mmu-miR-291a-3p, mmu-miR-291a-5p, mmu-miR-291b-5p, mmu-miR-294-3p, mmu-miR-295-3p, mmu-miR-297a-5p, mmu-miR-297b-3p, mmu-miR-297b-5p, mmu-miR-297c-5p, mmu-miR-298-5p, mmu-miR-29b-1-5p, mmu-miR-301b-3p, mmu-miR-302a-3p, mmu-miR-302b-3p, mmu-miR-302d-3p, mmu-miR-3062-5p, mmu-miR-3064-5p,
mmu-miR-3065-5p, mmu-miR-3073a-3p, mmu-miR-3074-1-3p, mmu-miR-3082-5p, mmu-miR-3083-5p, mmu-miR-3085-3p, mmu-miR-3087-3p, mmu-miR-3089-5p, mmu-miR-3094-5p, mmu-miR-3095-5p, mmu-miR-3097-3p, mmu-miR-30a-5p, mmu-miR-30c-5p, mmu-miR-30e-5p, mmu-miR-31-5p, mmu-miR-3102-5p, mmu-miR-3103-3p, mmu-miR-3106-5p, mmu-miR-3108-5p, mmu-miR-3110-5p, mmu-miR-320-3p, mmu-miR-322-5p, mmu-miR-324-3p, mmu-miR-329-3p, mmu-miR-330-5p,
mmu-miR-335-3p, mmu-miR-337-3p, mmu-miR-338-5p, mmu-miR-339-5p, mmu-miR-340-5p, mmu-miR-342-3p, mmu-miR-342-5p, mmu-miR-344d-3p, mmu-miR-344e-3p, mmu-miR-3470b, mmu-miR-3473a, mmu-miR-3473b, mmu-miR-3473c, mmu-miR-3474, mmu-miR-34a-5p, mmu-miR-34b-5p, mmu-miR-34c-5p, mmu-miR-3572-3p, mmu-miR-362-3p, mmu-miR-362-5p, mmu-miR-369-3p, mmu-miR-374b-5p, mmu-miR-374c-5p, mmu-miR-377-3p, mmu-miR-381-3p,
mmu-miR-3965, mmu-miR-3968, mmu-miR-3971, mmu-miR-410-3p, mmu-miR-425-5p, mmu-miR-431-5p, mmu-miR-432, mmu-miR-434-3p, mmu-miR-448-3p, mmu-miR-451a, mmu-miR-463-3p, mmu-miR-466a-3p, mmu-miR-466a-5p, mmu-miR-466b-5p, mmu-miR-466c-5p, mmu-miR-466d-3p, mmu-miR-466d-5p, mmu-miR-466e-3p, mmu-miR-466e-5p, mmu-miR-466f, mmu-miR-466f-3p, mmu-miR-466f-5p, mmu-miR-466h-5p, mmu-miR-466i-3p, mmu-miR-466i-5p,
mmu-miR-466j, mmu-miR-466k, mmu-miR-466l-3p, mmu-miR-466l-5p, mmu-miR-466m-3p, mmu-miR-466m-5p, mmu-miR-466n-5p, mmu-miR-466o-3p, mmu-miR-466o-5p, mmu-miR-466p-5p, mmu-miR-466q, mmu-miR-467b-5p, mmu-miR-467e-5p, mmu-miR-467f, mmu-miR-467g, mmu-miR-467h, mmu-miR-495-3p, mmu-miR-497a-5p, mmu-miR-5100, mmu-miR-5101, mmu-miR-511-3p, mmu-miR-5113, mmu-miR-5125, mmu-miR-5127, mmu-miR-5135,
mmu-miR-532-3p, mmu-miR-539-3p, mmu-miR-540-3p, mmu-miR-541-5p, mmu-miR-543-3p, mmu-miR-544-5p, mmu-miR-546, mmu-miR-574-5p, mmu-miR-592-5p, mmu-miR-653-5p, mmu-miR-654-3p, mmu-miR-664-3p, mmu-miR-665-3p, mmu-miR-669b-5p, mmu-miR-669c-3p, mmu-miR-669d-5p, mmu-miR-669e-5p, mmu-miR-669f-3p, mmu-miR-669h-3p, mmu-miR-669i, mmu-miR-669j, mmu-miR-669k-3p, mmu-miR-669m-5p, mmu-miR-669n, mmu-miR-670-5p,
mmu-miR-675-3p, mmu-miR-677-5p, mmu-miR-680, mmu-miR-686, mmu-miR-690, mmu-miR-692, mmu-miR-693-3p, mmu-miR-694, mmu-miR-696, mmu-miR-706, mmu-miR-709, mmu-miR-713, mmu-miR-717, mmu-miR-741-3p, mmu-miR-743a-3p, mmu-miR-743b-3p, mmu-miR-758-3p, mmu-miR-759, mmu-miR-7b-5p, mmu-miR-804, mmu-miR-871-5p, mmu-miR-873a-5p, mmu-miR-875-5p, mmu-miR-876-5p, mmu-miR-882,
mmu-miR-883a-3p, mmu-miR-883b-3p, mmu-miR-9-5p

microRNA set: cell-cell junction (GO:0005911)
